GO term: regulation of clathrin-dependent endocytosis
Species: Mus musculus
Database: Gene Ontology annotations
Description: Any process that modulates the frequency, rate or extent of clathrin-mediated endocytosis.
Identifier: GO:2000369
Synonyms: regulation of clathrin coated pit-dependent endocytosis; regulation of clathrin-mediated endocytosis
Parent terms: is a regulation of receptor-mediated endocytosis
Regulates: regulates clathrin-dependent endocytosis
Child terms with annotated genes: negative regulation of clathrin-dependent endocytosis (5); positive regulation of clathrin-dependent endocytosis (5)
Aspect: biological process
Evidence codes: IBA biological aspect of ancestor; IDA direct assay; IEA electronic annotation; IMP mutant phenotype; ISO sequence orthology; ISS sequence or structural similarity; NAS non-traceable author statement

Genes annotated directly (11):
- Aak1 (AP2 associated kinase 1): involved in, ISS; IBA; ISO
- Bmp2k (BMP2 inducible kinase): involved in, IBA
- Ccdc32 (coiled-coil domain containing 32): involved in, ISS; ISO
- Dnajc6 (DnaJ heat shock protein family (Hsp40) member C6): acts upstream of or within, IMP (occurs in CNS neuron (sensu Vertebrata)) PMID:20160091
- Hip1r (huntingtin interacting protein 1 related): involved in, NAS PMID:17318189
- Sh3gl2 (SH3-domain GRB2-like 2): involved in, ISO
- Sh3gl3 (SH3-domain GRB2-like 3): involved in, ISO
- Smap1 (small ArfGAP 1): acts upstream of or within, IDA PMID:15659652 | involved in, IBA
- Snap91 (synaptosomal-associated protein 91): acts upstream of or within, ISO PMID:16254249
- Tnk2 (tyrosine kinase, non-receptor, 2): involved in, ISO
- Ush1g (USH1 protein network component sans): involved in, ISS; IEA; ISO

Further genes annotated to more specific terms (8):
Dab2, Dgkd, Dnm2, Neu3, Syt11, Ubqln2, Unc119, Wasl
